# Vaccinia virus putative alpha aminitin-sensitive protein (gene: N2L)

Organism: Homo sapiens
Source: Enrichr library Virus-Host PPI P-HIPSTer 2020
Set type: human proteins that interact, or are predicted to interact, with a virus or viral protein
Resource: http://phipster.org/

Genes (19):
- APP (amyloid beta precursor protein)
- BAG3 (BAG cochaperone 3)
- CTNNB1 (catenin beta 1)
- EP300 (EP300 lysine acetyltransferase)
- ESR1 (estrogen receptor 1)
- EZR (ezrin)
- GRB2 (growth factor receptor bound protein 2)
- HSPA4 (heat shock protein family A (Hsp70) member 4)
- HSPA5 (heat shock protein family A (Hsp70) member 5)
- SFN (stratifin)
- SRC (SRC proto-oncogene, non-receptor tyrosine kinase)
- STAT1 (signal transducer and activator of transcription 1)
- STAT3 (signal transducer and activator of transcription 3)
- YWHAB (tyrosine 3-monooxygenase/tryptophan 5-monooxygenase activation protein beta)
- YWHAE (tyrosine 3-monooxygenase/tryptophan 5-monooxygenase activation protein epsilon)
- YWHAG (tyrosine 3-monooxygenase/tryptophan 5-monooxygenase activation protein gamma)
- YWHAH (tyrosine 3-monooxygenase/tryptophan 5-monooxygenase activation protein eta)
- YWHAQ (tyrosine 3-monooxygenase/tryptophan 5-monooxygenase activation protein theta)
- YWHAZ (tyrosine 3-monooxygenase/tryptophan 5-monooxygenase activation protein zeta)
